mandelate metabolic process
Rattus norvegicus, Gene Ontology annotations

The chemical reactions and pathways involving mandelate, the anion of mandelic acid. Mandelic acid (alpha-hydroxybenzeneacetic acid) is an 8-carbon alpha-hydroxy acid (AHA) that is used in organic chemistry and as a urinary antiseptic.

Identifier: GO:0018924
Synonyms: mandelate metabolism; mandelic acid metabolic process; mandelic acid metabolism
Parent terms: is a monocarboxylic acid metabolic process; is a benzene-containing compound metabolic process
Aspect: biological process
Evidence codes: IDA direct assay

Genes annotated directly (1):
- Hao2 (hydroxyacid oxidase 2): involved in, IDA PMID:8508789
